Set: Astroblastoma
Species: Homo sapiens
Database: Enrichr library Rare Diseases AutoRIF ARCHS4 Predictions
Set type: genes associated with a disease
Resource: https://amp.pharm.mssm.edu/geneshot/

Genes (200):
ABCC1, ABCD1, ABL1, ABTB2, ACIN1, ADORA2A, AMPD3, ANAPC2, ANKRD52, AP1B1, AP3D1, APH1A, ARHGAP31, ARHGEF11, ARHGEF2, ATP13A3, ATXN2L, ATXN7L3, B4GALT5, BCL3, C1QC, CAPNS1, CAPZB, CARM1, CCAR2,
CCDC71, CCR5, CD276, CD81, CDC42BPB, CEBPB, CENPB, CH507-9B2.1, CHMP4B, CHPF2, CLCN7, CLIP2, CLPTM1, CMTR1, CTSB, CTSZ, CYFIP1, DENND5A, DLST, DOT1L, DRAM1, DVL3, EHD1, EIF4G1, EMILIN2,
ENG, EPOP, ERF, FAM168B, FAM20C, FBXL19, FCGRT, FLII, FLNA, FOSL2, FSCN1, FURIN, GAA, GAK, GALNT2, GANAB, GATAD2A, GNA12, GNAI2, GNB1, GPR107, GPR84, GRAMD1A, GRINA, GRN,
HDLBP, HNRNPL, HNRNPUL1, HTT, ICAM1, IER3, IL1RN, INF2, INPPL1, ISY1-RAB43, ITGB5, KDM5C, KHSRP, LAMP1, LASP1, LHFPL2, LILRB4, LMNB1, LMNB2, LRP1, MAFG, MAN2B1, MAPKAP1, MAPKAPK2, METRNL,
MGAT1, MMP14, MMP19, MOGS, MSC, MYH9, MYO1E, MYO9B, NACC1, NCOR2, NDST1, NECTIN2, NEK6, NELFB, NFKB1, NFKB2, NFKBIE, NIBAN2, NINJ1, NOP9, NUCB1, OGFR, PFKFB3, PHRF1, PI4K2A,
PIM3, PKM, PLAUR, PLEKHM2, PLEKHO2, PLXNB2, PLXND1, PPARD, PPIF, PRRC2A, PSAP, PTBP1, PTPN1, PXDC1, RAB35, RAB5C, RAB7B, RAD23B, RAPGEF1, RELB, RNF19B, RPTOR, SBNO2, SCAF1, SDF4,
SEC16A, SEC61A1, SELENON, SENP3, SEPTIN9, SH3PXD2B, SIGLEC1, SIRPA, SLC15A3, SLC39A7, SLC4A2, SMG5, SOCS3, SPHK1, SPSB1, SRC, STRN4, SUPT6H, SZRD1, TAOK2, TFE3, TICAM1, TIMP2, TLN1, TMEM51,
TMEM63B, TNIP1, TNS3, TOM1, TPM4, TRAF1, TRIM25, TRIM28, TRIO, TRIP10, TRRAP, TSPAN4, TTYH3, U2AF2, UBE2E1, UBE2Z, UPF1, USP12, VAC14, VIM, WDR1, YKT6, ZC3H12A, ZC3H7B, ZDHHC5
